Organism: Homo sapiens
Source: Probes & Drugs

Targets (7):
- ADRA1A (adrenoceptor alpha 1A): biochemical pActivity 7.23
- ADRA1B (adrenoceptor alpha 1B): biochemical pActivity 7.23
- ADRA1D (adrenoceptor alpha 1D): biochemical pActivity 7.23
- ADRA2A (adrenoceptor alpha 2A): biochemical pActivity 8.94
- ADRA2B (adrenoceptor alpha 2B): biochemical pActivity 8.94
- ADRA2C (adrenoceptor alpha 2C): biochemical pActivity 8.94
- BLM (BLM RecQ like helicase): biochemical pActivity 4.9

Compound: RX821002
